Organism: Homo sapiens
Source: miEAA, NPInter precursor

microRNAs (2):
- hsa-mir-196a-2
- hsa-mir-98

microRNA set: RP3-399L15.1
